embryonic skeletal system development
Homo sapiens, miEAA, miRPathDB GO Biological process mature

microRNAs (10):
- hsa-miR-101-3p
- hsa-miR-196a-5p
- hsa-miR-196b-5p
- hsa-miR-200a-3p
- hsa-miR-200c-3p
- hsa-miR-203a-3p
- hsa-miR-205-5p
- hsa-miR-218-5p
- hsa-miR-219a-5p
- hsa-miR-5003-5p
